# monocyte proliferation

Organism: Homo sapiens
Source: Gene Ontology annotations
Aspect: biological process
Evidence codes: IEA electronic annotation

The expansion of a monocyte population by cell division.

Genes annotated directly (1):
- BTK (Bruton tyrosine kinase): involved in, IEA

Identifier: GO:0061516
Parent terms: is a leukocyte proliferation
